Organism: Homo sapiens
Source: Harmonizome dataset PFOCR Pathway Figure Associations 2024
Set type: pathway
Association: protein-pathway associations extracted from figures in published literature
Measurement: association by literature curation

Genes (22):
ACSL4, BID, CASP8, FADD, GPX4, GSDMD, GSDME, GSS, KEAP1, LPCAT3, MLKL, NLRC4, RIPK1, RIPK3, SPATA2, TAB2, TAB3, TNF, TRADD, TRAF2, TRAF5, ZBP1

Gene set: PMC10937431__F4
Signalling pathways and targets of botanical medicine flavonoids against CIRI-induced PANoptosis and ferroptosis (Pathway Figure Optical Character Recognition, )
Study: PMC10937431
Link: https://pfocr.wikipathways.org/figures/PMC10937431__F4.html
